# TG(20:1(11Z)/18:3(9Z,12Z,15Z)/24:1(15Z))

Organism: Homo sapiens
Source: Harmonizome dataset HMDB Metabolites of Enzymes
Set type: metabolite
Association: protein-metabolite associations by manual literature curation
Measurement: association by literature curation

Genes (34):
- APOA1 (apolipoprotein A1)
- APOA4 (apolipoprotein A4)
- APOA5 (apolipoprotein A5)
- APOB (apolipoprotein B)
- APOC3 (apolipoprotein C3)
- APOE (apolipoprotein E)
- CD36 (CD36 molecule (CD36 blood group))
- CEL (carboxyl ester lipase)
- CES1 (carboxylesterase 1)
- CETP (cholesteryl ester transfer protein)
- CPT1A (carnitine palmitoyltransferase 1A)
- CPT1B (carnitine palmitoyltransferase 1B)
- CPT2 (carnitine palmitoyltransferase 2)
- DGAT1 (diacylglycerol O-acyltransferase 1)
- DGAT2 (diacylglycerol O-acyltransferase 2)
- LIPA (lipase A, lysosomal acid type)
- LIPC (lipase C, hepatic type)
- LIPE (lipase E, hormone sensitive type)
- LIPF (lipase F, gastric type)
- LIPG (lipase G, endothelial type)
- LPL (lipoprotein lipase)
- MGLL (monoglyceride lipase)
- MOGAT1 (monoacylglycerol O-acyltransferase 1)
- MOGAT2 (monoacylglycerol O-acyltransferase 2)
- MOGAT3 (monoacylglycerol O-acyltransferase 3)
- MTTP (microsomal triglyceride transfer protein)
- P4HB (prolyl 4-hydroxylase subunit beta)
- PLB1 (phospholipase B1)
- PNLIP (pancreatic lipase)
- PNLIPRP1 (pancreatic lipase related protein 1)
- PNLIPRP2 (pancreatic lipase related protein 2 (gene/pseudogene))
- PNPLA3 (patatin like domain 3, 1-acylglycerol-3-phosphate O-acyltransferase)
- PNPLA4 (patatin like domain 4, phospholipase and triacylglycerol lipase)
- SLC27A1 (solute carrier family 27 member 1)

Link: http://www.hmdb.ca/metabolites/HMDB50740
